Organism: Danio rerio
Source: miRecords validated targets

Validated targets (2):
- zeb1b (zinc finger E-box binding homeobox 1b): PMID 18184563
- lfng (LFNG O-fucosylpeptide 3-beta-N-acetylglucosaminyltransferase): PMID 18184563

microRNA: dre-miR-200b
